Relations of Homo sapiens PLEKHG3 in curated interaction databases, through Pathway Commons

PLEKHG3 interacts with ABRA (BioGRID) [PMID 33961781]; ACTA2 (BioGRID) [PMID 33961781]; ACTB (BioGRID) [PMID 34079125]; ACTBL2 (BioGRID) [PMID 33961781]; AHCY (IntAct) [PMID 28877994]; AHNAK (BioGRID) [PMID 33961781]; AKT3 (IntAct/BioGRID) [PMID 30833792]; ANKFY1 (BioGRID) [PMID 32203420]; ANLN (IntAct/BioGRID) [PMID 26496610, 31586073]; ATG16L1 (BioGRID) [PMID 37689310]; AURKB (IntAct/BioGRID) [PMID 32203420]; CALM1 (BioGRID) [PMID 33961781, 35271311]; CALM2 (BioGRID) [PMID 33961781, 35271311]; CALM3 (BioGRID) [PMID 33961781, 35271311]; CAPZA2 (IntAct/BioGRID) [PMID 26496610, 32203420]; CCDC8 (BioGRID) [PMID 24711643]; CDC42 (BioGRID) [PMID 31871319, 32203420]; CFTR (IntAct) [PMID 29924966, 36012204]; CGREF1 (BioGRID) [PMID 33961781]; CHCHD2 (BioGRID) [PMID 32203420]; CHMP2B (IntAct/BioGRID) [PMID 32203420]; CHMP4B (BioGRID) [PMID 31586073]; CIRBP (BioGRID) [PMID 32203420]; CSNK1A1L (BioGRID) [PMID 33961781]; CTTN (IntAct/BioGRID) [PMID 28877994, 35271311].
PLEKHG3 interacts with DBN1 (IntAct/BioGRID) [PMID 26496610]; DET1 (BioGRID) [PMID 37689310]; ECT2 (BioGRID) [PMID 31586073]; EMCN (BioGRID) [PMID 33961781]; ESR1 (IntAct/BioGRID) [PMID 31527615]; ESR2 (BioGRID) [PMID 29509190]; FLNA (IntAct/BioGRID) [PMID 26496610]; FOXA1 (BioGRID) [PMID 30572598]; GSN (BioGRID) [PMID 32203420]; HMGN3 (BioGRID) [PMID 32203420]; HNRNPL (BioGRID) [PMID 28611215]; HSPA5 (BioGRID) [PMID 36042349]; IL13 (BioGRID) [PMID 33961781]; IQGAP1 (IntAct/BioGRID) [PMID 26496610]; JPH3 (BioGRID) [PMID 33961781]; KDM1A (IntAct/BioGRID) [PMID 32203420]; KIF14 (BioGRID) [PMID 31586073]; KLHL21 (BioGRID) [PMID 33961781]; LIMA1 (IntAct/BioGRID) [PMID 26496610]; LMNA (BioGRID) [PMID 32203420]; LMNB2 (BioGRID) [PMID 32203420]; LSP1 (IntAct/BioGRID) [PMID 28514442, 33961781]; MDP1 (BioGRID) [PMID 33961781]; MTMR10 (BioGRID) [PMID 33961781]; MTMR14 (BioGRID) [PMID 32203420].
PLEKHG3 interacts with MYC (BioGRID) [PMID 29467282, 35013218]; MYH9 (IntAct/BioGRID) [PMID 26496610]; MYO18A (IntAct/BioGRID) [PMID 26496610]; MYO19 (IntAct/BioGRID) [PMID 26496610]; MYO1C (IntAct/BioGRID) [PMID 26496610]; MYO1D (BioGRID) [PMID 33961781]; NAPA (IntAct) [PMID 28877994]; NAPG (IntAct) [PMID 28877994]; NFE2L2 (IntAct) [PMID 34591642]; NUDT21 (BioGRID) [PMID 32203420]; NXT1 (BioGRID) [PMID 33961781]; PHGDH (IntAct) [PMID 28877994]; PIK3CA (IntAct) [PMID 34591642]; PLAAT4 (BioGRID) [PMID 33961781]; PLEKHA7 (IntAct) [PMID 28877994]; PNRC2 (BioGRID) [PMID 33961781]; POTEE (IntAct/BioGRID) [PMID 32203420]; POTEI (BioGRID) [PMID 33961781]; PPP1CB (IntAct/BioGRID) [PMID 26496610]; RAC1 (BioGRID) [PMID 31871319]; RAC2 (BioGRID) [PMID 31871319]; RAC3 (BioGRID) [PMID 31871319]; RHOA (BioGRID) [PMID 31871319]; RHOB (BioGRID) [PMID 31871319, 34079125]; RHOC (BioGRID) [PMID 31871319].
PLEKHG3 interacts with RHOD (BioGRID) [PMID 31871319]; RHOG (BioGRID) [PMID 31871319]; RHOJ (BioGRID) [PMID 31871319]; RHOQ (BioGRID) [PMID 31871319]; RPN1 (IntAct) [PMID 28877994]; RPRD1B (IntAct) [PMID 28877994]; RPS29 (IntAct/BioGRID) [PMID 32203420]; RPSA (IntAct) [PMID 28877994]; RRBP1 (IntAct) [PMID 28877994]; RSPRY1 (IntAct) [PMID 28877994]; S100A2 (BioGRID) [PMID 33961781]; S100B (BioGRID) [PMID 33961781]; S100P (BioGRID) [PMID 33961781]; SAA1 (BioGRID) [PMID 33961781]; SAFB (IntAct) [PMID 28877994]; SCARB2 (IntAct/BioGRID) [PMID 30833792]; SDC4 (IntAct) [PMID 28877994]; SEC13 (IntAct) [PMID 28877994]; SEC23A (IntAct) [PMID 28877994]; SEC23B (IntAct) [PMID 28877994]; SEC24C (IntAct) [PMID 28877994]; SEH1L (IntAct) [PMID 28877994]; SEMA7A (IntAct) [PMID 28877994]; SEPHS1 (IntAct) [PMID 28877994]; SEPTIN2 (IntAct) [PMID 28877994].
PLEKHG3 interacts with SEPTIN7 (IntAct) [PMID 28877994]; SERPINH1 (IntAct) [PMID 28877994]; SET (IntAct) [PMID 28877994]; SETD1A (IntAct) [PMID 28877994]; SF1 (IntAct) [PMID 28877994]; SFN (IntAct/BioGRID) [PMID 36931259]; SFPQ (IntAct) [PMID 28877994]; SGF29 (IntAct) [PMID 28877994]; SGTA (IntAct) [PMID 28877994]; SH3GL1 (IntAct) [PMID 28877994]; SH3KBP1 (IntAct) [PMID 28877994]; SHKBP1 (IntAct) [PMID 28877994]; SIPA1L3 (IntAct) [PMID 28877994]; SLBP (IntAct) [PMID 28877994]; SLC39A3 (BioGRID) [PMID 33961781]; SMN1 (IntAct) [PMID 28877994]; SMN2 (IntAct) [PMID 28877994]; SMTN (IntAct) [PMID 28877994]; SNRNP70 (IntAct/BioGRID) [PMID 28877994, 32203420]; SNW1 (IntAct) [PMID 28877994]; SNX9 (IntAct) [PMID 28877994]; SORBS1 (IntAct) [PMID 28877994]; SORBS2 (IntAct) [PMID 28877994]; SOX2 (BioGRID) [PMID 34732716]; SPIN3 (BioGRID) [PMID 32203420].
PLEKHG3 interacts with SPINT1 (IntAct) [PMID 28877994]; SPTAN1 (IntAct) [PMID 28877994]; SPTBN1 (IntAct) [PMID 28877994]; SQSTM1 (IntAct) [PMID 28877994]; SRC (IntAct) [PMID 28877994]; SRRM2 (IntAct) [PMID 28877994]; SRRT (IntAct) [PMID 28877994]; SSR1 (IntAct) [PMID 28877994]; STAG3L3 (BioGRID) [PMID 33961781]; STOML2 (IntAct) [PMID 28877994]; STON2 (IntAct) [PMID 28877994]; SURF6 (BioGRID) [PMID 32203420]; SYDE2 (IntAct/BioGRID) [PMID 32203420]; TMEM147 (BioGRID) [PMID 33961781]; TMEM263 (BioGRID) [PMID 32203420]; TMOD2 (IntAct/BioGRID) [PMID 32203420]; UBXN7 (BioGRID) [PMID 33961781]; VIRMA (BioGRID) [PMID 29507755]; VMP1 (IntAct/BioGRID) [PMID 30833792]; YWHAB (IntAct/BioGRID) [PMID 28514442, 36931259]; YWHAE (IntAct/BioGRID) [PMID 36931259]; YWHAG (IntAct/BioGRID) [PMID 28514442, 33961781, 36931259]; YWHAH (IntAct/BioGRID) [PMID 28514442, 33961781, 36931259]; YWHAQ (IntAct/BioGRID) [PMID 36931259]; YWHAZ (BioGRID) [PMID 36931259].
PLEKHG3 interacts with ZMYM2 (IntAct/BioGRID) [PMID 32203420]; ZNF585A (BioGRID) [PMID 26496610].